# muscle tissue morphogenesis (GO:0060415)

Organism: Mus musculus
Source: miEAA, GO Annotations indirect mature

microRNAs (34):
- mmu-miR-105
- mmu-miR-129-1-3p
- mmu-miR-129-2-3p
- mmu-miR-150-5p
- mmu-miR-17-5p
- mmu-miR-182-5p
- mmu-miR-1896
- mmu-miR-1971
- mmu-miR-1981-5p
- mmu-miR-1a-3p
- mmu-miR-206-3p
- mmu-miR-20a-5p
- mmu-miR-291a-3p
- mmu-miR-294-3p
- mmu-miR-295-3p
- mmu-miR-301b-3p
- mmu-miR-302a-3p
- mmu-miR-302b-3p
- mmu-miR-302d-3p
- mmu-miR-3064-5p
- mmu-miR-3083-5p
- mmu-miR-3085-3p
- mmu-miR-30e-5p
- mmu-miR-3110-5p
- mmu-miR-3473b
- mmu-miR-374b-5p
- mmu-miR-381-3p
- mmu-miR-486a-5p
- mmu-miR-501-5p
- mmu-miR-5125
- mmu-miR-5127
- mmu-miR-539-3p
- mmu-miR-669f-3p
- mmu-miR-92a-3p
